MTRR (Homo sapiens): relations recorded in curated interaction databases

MTRR interacts with ATM (IntAct/BioGRID) [PMID 26496610]; ELAVL1 (BioGRID) [PMID 19322201]; FH (BioGRID) [PMID 22863883]; GMCL1 (IntAct/BioGRID) [PMID 25416956]; H2AC11 (BioGRID) [PMID 22863883]; H2AC13 (BioGRID) [PMID 22863883]; H2AC15 (BioGRID) [PMID 22863883]; H2AC16 (BioGRID) [PMID 22863883]; H2AC17 (BioGRID) [PMID 22863883]; KIF2A (IntAct/BioGRID) [PMID 26496610]; MMAB (HPRD) [PMID 15347655]; MTR (IntAct/DIP/BioGRID) [PMID 16769880, 17477549]; PAPSS1 (BioGRID) [PMID 22863883]; PML (BioGRID) [PMID 34795231]; PRKN (BioGRID) [PMID 35509820]; SMS (BioGRID) [PMID 26344197]; STAU1 (BioGRID) [PMID 36232890]; TSNAX (IntAct/BioGRID) [PMID 26496610]; UBA6 (BioGRID) [PMID 26344197].